Organism: Homo sapiens
Source: Harmonizome dataset Pathway Commons Protein-Protein Interactions
Set type: interacting protein
Association: protein-protein associations from low-throughput or high-throughput protein-protein interaction data
Measurement: association by data aggregation

Genes (4):
KCNQ4 KCNQ2 CALM1 KCNQ5

Gene list: KCNQ3
potassium channel, voltage gated KQT-like subfamily Q, member 3. This gene encodes a protein that functions in the regulation of neuronal excitability. The encoded protein forms an M-channel by associating with the products of the related KCNQ2 or KCNQ5 genes, which both encode integral membrane proteins. M-channel currents are inhibited by M1 muscarinic acetylcholine receptors and are activated by retigabine, a novel anti-convulsant drug. Defects in this gene are a cause of benign familial neonatal convulsions type 2 (BFNC2), also known as epilepsy, benign neonatal type 2 (EBN2). Alternative splicing of this gene results in multiple transcript variants. [provided by RefSeq, May 2014] (NCBI Entrez Gene Database, 3786)
Link: http://www.ncbi.nlm.nih.gov/gene/3786
